immune system development (GO:0002520)
Homo sapiens, miEAA, GO Annotations indirect mature

microRNAs (53):
- hsa-miR-4755-5p
- hsa-miR-5001-5p
- hsa-miR-29b-3p
- hsa-miR-1343-5p
- hsa-miR-6778-5p
- hsa-miR-6810-5p
- hsa-miR-4505
- hsa-miR-10b-5p
- hsa-miR-6763-5p
- hsa-miR-92a-3p
- hsa-miR-762
- hsa-miR-939-5p
- hsa-miR-920
- hsa-miR-211-5p
- hsa-miR-4283
- hsa-miR-4270
- hsa-miR-3938
- hsa-miR-5591-5p
- hsa-miR-4498
- hsa-miR-6857-5p
- hsa-miR-4300
- hsa-miR-450a-2-3p
- hsa-miR-4489
- hsa-miR-27a-3p
- hsa-miR-5787
- hsa-miR-4780
- hsa-miR-3150a-3p
- hsa-miR-2110
- hsa-miR-208a-3p
- hsa-miR-185-3p
- hsa-miR-29a-3p
- hsa-miR-204-5p
- hsa-miR-208b-3p
- hsa-miR-6780b-3p
- hsa-miR-4487
- hsa-miR-103a-3p
- hsa-miR-6754-5p
- hsa-miR-3147
- hsa-miR-4441
- hsa-miR-6791-5p
- hsa-miR-1-3p
- hsa-miR-24-3p
- hsa-miR-6825-5p
- hsa-miR-132-3p
- hsa-miR-5006-3p
- hsa-miR-3175
- hsa-miR-4731-5p
- hsa-miR-133a-3p
- hsa-miR-7106-5p
- hsa-miR-4492
- hsa-miR-6726-5p
- hsa-miR-4425
- hsa-miR-623
